Organism: Saccharomyces cerevisiae S288C
Source: Gene Ontology annotations
Aspect: cellular component
Evidence codes: IEA electronic annotation

Genes annotated directly (3):
- KCC4 (serine/threonine protein kinase): located in, IEA
- HSL1 (protein kinase HSL1): located in, IEA
- GIN4 (protein kinase GIN4): located in, IEA

Further genes annotated to more specific terms (22):
BNI4, SNF1, AXL2, SYP1, NIS1, RGA2, CDC3, DMA2, SHS1, AIM44, GLC7, BNI5, HOF1, CDC11, ELM1, CDC12, HSL7, RGA1, NAP1, CDC10, UTR2, NBA1

GO term: cellular bud neck septin structure
Any of a series of septin structures that are localized in the bud neck of a budding fungal cell during the cell cycle.
Identifier: GO:0000399
Parent terms: is a cellular anatomical structure; part of cellular bud neck; part of cell division site
Child terms with annotated genes: cellular bud neck septin ring (16); cellular bud neck septin collar (8); cellular bud neck split septin rings (6)
